Organism: Homo sapiens
Source: Enrichr library Rummagene kinases
Set type: gene sets mined from supplementary tables of open-access papers
Resource: https://rummagene.com/

Genes (28):
SLC20A1, PDGFRA, WT1, MPL, PHIP, RBBP4, TET2, MYD88, RAP1A, PIGA, SMC3, SMC1A, SRSF2, SRCAP, ZRSR2, SF3B1, PTPN11, RAD21, SETBP1, NRAS, PHF6, NOTCH1, RIT1, PEG3, PRPF8,
POT1, PPM1D, ZRSR2P1

Gene list: PMC10160083-41598 2023 33928 MOESM1 ESM.docx-2-KIT KIT
Study: PMC10160083
